Organism: Mus musculus
Source: CellMarker 2.0
Tissue: External genitalia
Condition: normal

Marker genes (3):
- Lyz2 (lysozyme 2): experiment (PMID 34155146)
- Cxcl2 (C-X-C motif chemokine ligand 2): experiment (PMID 34155146)
- Il1b (interleukin 1 beta): experiment (PMID 34155146)

Cell type: Macrophage, External genitalia
Cell Ontology: CL:0000235
Papers: Developmental and sexual dimorphic atlas of the prenatal mouse external genitalia at the single-cell level. Proceedings of the National Academy of Sciences of the United States of America 2021 (PMID 34155146)
